Organism: Bos taurus
Source: Gene Ontology annotations
Aspect: biological process
Evidence codes: IBA biological aspect of ancestor; IEA electronic annotation; ISS sequence or structural similarity

Genes annotated directly (4):
- CCL11 (chemokine (C-C motif) ligand 11): involved in, IBA; IEA
- CCL3 (chemokine (C-C motif) ligand 3): involved in, ISS
- CCL5 (C-C motif chemokine ligand 5): involved in, IBA; IEA
- SCG2 (secretogranin II): involved in, ISS; IBA; IEA

Genes annotated directly: involved in, IBA (7):
- CCL2 (chemokine (C-C motif) ligand 2)
- CCL21 (C-C motif chemokine ligand 21)
- CCL26 (C-C motif chemokine ligand 26)
- CCL4 (C-C motif chemokine ligand 4)
- CCL8 (chemokine (C-C motif) ligand 8)
- LOC504773 (regakine 1)
- P80343

GO term: eosinophil chemotaxis
The movement of an eosinophil in response to an external stimulus.
Identifier: GO:0048245
Parent terms: is a granulocyte chemotaxis; is a eosinophil migration
